EFNB3 (Homo sapiens): relations recorded in curated interaction databases

EFNB3 interacts with AATF (IntAct/BioGRID) [PMID 21988832]; CALM1 (BioGRID) [PMID 33961781]; CALM2 (BioGRID) [PMID 33961781]; CALM3 (BioGRID) [PMID 33961781]; CALML3 (BioGRID) [PMID 33961781]; CDYL (IntAct/BioGRID) [PMID 28514442, 33961781]; CFTR (IntAct) [PMID 36012204]; CLEC4A (BioGRID) [PMID 33961781]; DENND11 (IntAct/BioGRID) [PMID 28514442, 33961781]; DENND6A (IntAct/BioGRID) [PMID 28514442, 33961781]; DLG1 (IntAct/BioGRID) [PMID 28514442, 33961781]; EFNB2 (IntAct) [PMID 28904190]; ELOC (IntAct/BioGRID) [PMID 21988832]; EPHA4 (IntAct/DIP/BioGRID/HPRD) [PMID 9484836, 12383247, 23812375, 28514442, 33961781]; EPHB3 (BioGRID/HPRD) [PMID 9484836]; EVI5L (IntAct/BioGRID) [PMID 28514442, 33961781]; FAM221B (IntAct/BioGRID) [PMID 28514442, 33961781]; FAM234A (BioGRID) [PMID 33961781]; FUCA2 (BioGRID) [PMID 33961781]; HCST (BioGRID) [PMID 33961781]; HLA-DPA1 (IntAct/BioGRID) [PMID 26186194, 28514442, 33961781]; HRAS (IntAct/BioGRID) [PMID 30194290]; IGSF8 (IntAct/BioGRID) [PMID 28514442, 33961781]; KCNJ2 (IntAct) [PMID 32541000]; KCNK3 (IntAct) [PMID 36012204].
EFNB3 interacts with KRAS (IntAct/BioGRID) [PMID 30194290, 34079125]; LGALS1 (IntAct/BioGRID) [PMID 28514442]; LRP8 (IntAct) [PMID 21460838]; MAGEA8 (BioGRID) [PMID 33961781]; MPP7 (IntAct/BioGRID) [PMID 28514442, 33961781]; MTMR1 (BioGRID) [PMID 33961781]; MTMR8 (BioGRID) [PMID 33961781]; NAGA (BioGRID) [PMID 33961781]; NHLRC3 (BioGRID) [PMID 33961781]; NRAS (IntAct/BioGRID) [PMID 30194290]; P2RX7 (IntAct/BioGRID) [PMID 21988832]; PICK1 (BioGRID) [PMID 33961781]; PKN3 (IntAct/BioGRID) [PMID 28514442, 33961781]; PLCD3 (IntAct/BioGRID) [PMID 28514442, 33961781]; PRKCSH (IntAct/BioGRID) [PMID 28514442, 33961781]; RAD51C (IntAct/BioGRID) [PMID 28514442, 33961781]; RELN (BioGRID) [PMID 21460838]; RGS3 (IntAct/BioGRID) [PMID 28514442, 33961781]; RHBDL2 (BioGRID/HPRD) [PMID 15047175]; RTEL1 (IntAct/BioGRID) [PMID 28514442, 33961781]; RYK (BioGRID) [PMID 33961781]; TBC1D22A (IntAct/BioGRID) [PMID 26186194, 28514442, 33961781]; TCAF2 (IntAct/BioGRID) [PMID 28514442, 33961781]; THUMPD3 (IntAct/BioGRID) [PMID 28514442]; TNFSF8 (IntAct/BioGRID) [PMID 28514442, 33961781].
EFNB3 interacts with TRIM11 (IntAct/BioGRID) [PMID 28514442, 33961781]; TUBA4A (IntAct/BioGRID) [PMID 28514442]; TUBB3 (IntAct/BioGRID) [PMID 28514442, 33961781]; TUBB4B (BioGRID) [PMID 33961781]; TUBB8 (IntAct/BioGRID) [PMID 28514442, 33961781]; USP30 (BioGRID) [PMID 33961781]; YWHAZ (IntAct/BioGRID) [PMID 21988832].